Relations of Homo sapiens LMAN1 in MSigDB transcription factor motif sets, through Pathway Commons

LMAN1 has its expression controlled by EGR1; EGR2; EGR3; MAZ; NFE2L1; SP1.